GO term: glucose metabolic process
Species: Gallus gallus
Database: Gene Ontology annotations
Description: The chemical reactions and pathways involving glucose, the aldohexose gluco-hexose. D-glucose is dextrorotatory and is sometimes known as dextrose; it is an important source of energy for living organisms and is found free as well as combined in homo- and hetero-oligosaccharides and polysaccharides.
Identifier: GO:0006006
Synonyms: cellular glucose metabolic process; glucose metabolism
Parent terms: is a hexose metabolic process
Child terms with annotated genes: glucose catabolic process (9); gluconeogenesis (20)
Aspect: biological process
Evidence codes: IBA biological aspect of ancestor; IEA electronic annotation

Genes annotated directly (1):
- H6PD (hexose-6-phosphate dehydrogenase (glucose 1-dehydrogenase)): involved in, IEA; IBA

Genes annotated directly: involved in, IBA; IEA (5):
A0A8V0WZD0, DCXR, GALM, GCK, HK2

Genes annotated directly: involved in, IEA (7):
- GAPDH (glyceraldehyde-3-phosphate dehydrogenase)
- LOC107051217 (glyceraldehyde-3-phosphate dehydrogenase-like)
- KCNJ11 (potassium inwardly rectifying channel subfamily J member 11)
- OMA1 (OMA1 zinc metallopeptidase)
- KCNQ1 (potassium voltage-gated channel subfamily Q member 1)
- PCK1 (phosphoenolpyruvate carboxykinase 1)
- BRAT1 (BRCA1 associated ATM activator 1)

Genes annotated directly: involved in, IBA (4):
ADPGK, FBN1, FBN2, HK3

Further genes annotated to more specific terms (23):
RBP4, G6PC, G6PC3, PFKM, GOT1, PGK2, PFKL, PPARGC1A, PFKP, PKLR, MDH1, FBP1, ALDOC, TPI1, PCK2, LRP5, PGAM1, G6PC2, SLC37A4, GPI, FBP2, MDH2, ALDOB
